# PD181813

Organism: Homo sapiens
Source: Probes & Drugs

Targets (16):
- GABRA1 (gamma-aminobutyric acid type A receptor subunit alpha1): biochemical pActivity 6.62
- GABRA2 (gamma-aminobutyric acid type A receptor subunit alpha2): biochemical pActivity 6.62
- GABRA3 (gamma-aminobutyric acid type A receptor subunit alpha3): biochemical pActivity 6.62
- GABRA4 (gamma-aminobutyric acid type A receptor subunit alpha4): biochemical pActivity 6.62
- GABRA5 (gamma-aminobutyric acid type A receptor subunit alpha5): biochemical pActivity 6.62
- GABRA6 (gamma-aminobutyric acid type A receptor subunit alpha6): biochemical pActivity 6.62
- GABRB1 (gamma-aminobutyric acid type A receptor subunit beta1): biochemical pActivity 6.62
- GABRB2 (gamma-aminobutyric acid type A receptor subunit beta2): biochemical pActivity 6.62
- GABRB3 (gamma-aminobutyric acid type A receptor subunit beta3): biochemical pActivity 6.62
- GABRD (gamma-aminobutyric acid type A receptor subunit delta): biochemical pActivity 6.62
- GABRE (gamma-aminobutyric acid type A receptor subunit epsilon): biochemical pActivity 6.62
- GABRG1 (gamma-aminobutyric acid type A receptor subunit gamma1): biochemical pActivity 6.62
- GABRG2 (gamma-aminobutyric acid type A receptor subunit gamma2): biochemical pActivity 6.62
- GABRG3 (gamma-aminobutyric acid type A receptor subunit gamma3): biochemical pActivity 6.62
- GABRP (gamma-aminobutyric acid type A receptor subunit pi): biochemical pActivity 6.62
- GABRQ (gamma-aminobutyric acid type A receptor subunit theta): biochemical pActivity 6.62
